microRNA set: negative regulation of inward rectifier potassium channel activity (GO:1903609)
Species: Homo sapiens
Database: miEAA, GO Annotations indirect mature

microRNAs (57):
hsa-miR-34c-5p, hsa-miR-4517, hsa-miR-338-5p, hsa-miR-627-3p, hsa-miR-6792-3p, hsa-miR-20a-5p, hsa-miR-3609, hsa-miR-6749-3p, hsa-miR-107, hsa-miR-103a-3p, hsa-miR-4277, hsa-miR-5193, hsa-miR-93-5p, hsa-miR-6165, hsa-miR-17-5p, hsa-miR-556-5p, hsa-miR-192-5p, hsa-miR-199a-5p, hsa-miR-26b-5p, hsa-miR-5004-3p, hsa-miR-208b-5p, hsa-miR-6753-5p, hsa-miR-3140-3p, hsa-miR-203a-3p, hsa-miR-873-5p,
hsa-miR-1911-3p, hsa-miR-520h, hsa-miR-3201, hsa-miR-4796-3p, hsa-miR-520g-3p, hsa-miR-766-5p, hsa-miR-194-5p, hsa-miR-584-3p, hsa-miR-4468, hsa-miR-7-5p, hsa-miR-34b-5p, hsa-miR-4791, hsa-miR-4645-5p, hsa-miR-660-3p, hsa-miR-106a-5p, hsa-miR-3973, hsa-miR-1261, hsa-miR-4691-5p, hsa-miR-106b-5p, hsa-miR-519d-3p, hsa-miR-548ah-5p, hsa-miR-1238-3p, hsa-miR-4692, hsa-miR-4722-5p, hsa-miR-124-3p,
hsa-miR-4463, hsa-miR-20b-5p, hsa-miR-526b-3p, hsa-miR-208a-5p, hsa-miR-4514, hsa-miR-4673, hsa-miR-670-3p
